Set: LINC01606
Species: Homo sapiens
Database: Enrichr library lncHUB lncRNA Co-Expression
Set type: genes whose expression correlates most with the named gene across public RNA-seq samples
Resource: https://amp.pharm.mssm.edu/lnchub/

Genes (100):
ADGRF3, AIF1L, AOC1, AQP2, ARHGAP24, ATP5F1A, AVPR2, AXDND1, BAAT, BBS4, BHMT2, BKGD, CASR, CATSPERG, CDH16, CEP44, CLCN5, CLCNKA, CLCNKB, CLDN19, CNTN3, COBLL1, COL4A4, CYFIP2, CYS1,
DEFB1, DNAJC11, DUSP9, EGF, EMX1, ERVV-2, ESRRB, ESRRG, FAM186A, FECH, FNIP2, FXYD2, FXYD4, FXYD6-FXYD2, GPX3, GRAMD1C, H2BW2, HOXD10, HOXD8, HOXD9, IFI30, KCNE5, KCNJ1, MDFIC2, MYO7B,
NDUFS1, NPHS1, NPHS2, NXF2, NXF2B, NXF5, OPN5, OR1L1, OR1N1, OR1Q1, OR2B2, OVCH2, PAH, PAQR5, PASD1, PDE1A, PLCL1, PRDM9, PRR35, PRSS38, PTGER3, PTH1R, PTPN3, RAB42, RIMKLB,
RNF212B, RRAGD, SFXN2, SIM1, SLC12A1, SLC12A3, SLC25A30, SLC35F5, SLC45A4, SLC60A1, SPACA1, SPATS1, SUCLG1, TCP11X2, TFCP2L1, TMEM207, TMEM52B, TMEM72, TSPAN33, UBE2U, UCMA, UMOD, UXS1, ZC3H11D, ZNF114
